Meester-Loeys syndrome
Homo sapiens, GenCC gene-disease validity submissions

Identifier: MONDO:0010515

Genes (1):
- BGN (biglycan): moderate (x-linked, Ambry Genetics); strong (x-linked, Genomics England PanelApp); limited (x-linked, Illumina) PMID:9731537 PMID:22834985; strong (x-linked, G2P) PMID:27632686 PMID:34807424; 2 more
